GO term: regulation of cytoplasmic stress granule assembly
Species: Macaca mulatta
Database: Gene Ontology annotations
Description: Any process that modulates the rate, frequency or extent of cytoplasmic stress granule assembly, the aggregation, arrangement and bonding together of proteins and RNA molecules to form a cytoplasmic stress granule.
Identifier: GO:0062028
Parent terms: is a regulation of organelle assembly
Regulates: regulates cytoplasmic stress granule assembly
Child terms with annotated genes: positive regulation of cytoplasmic stress granule assembly (2); negative regulation of cytoplasmic stress granule assembly (3)
Aspect: biological process
Evidence codes: IEA electronic annotation

Genes annotated directly (3):
- PRKAA1 (protein kinase AMP-activated catalytic subunit alpha 1): involved in, IEA
- PRKAA2 (protein kinase AMP-activated catalytic subunit alpha 2): involved in, IEA
- IGF2BP1 (insulin like growth factor 2 mRNA binding protein 1): involved in, IEA

Further genes annotated to more specific terms (5):
- CAPRIN1 (cell cycle associated protein 1)
- G3BP1 (G3BP stress granule assembly factor 1)
- STYXL1 (serine/threonine/tyrosine interacting like 1)
- UBAP2L (ubiquitin associated protein 2 like)
- USP10 (ubiquitin specific peptidase 10)
